GO term: regulation of plasma membrane organization
Species: Homo sapiens
Database: Gene Ontology annotations
Description: Any process that modulates the frequency, rate or extent of plasma membrane organization.
Identifier: GO:1903729
Synonyms: regulation of plasma membrane organisation
Parent terms: is a regulation of cellular component organization
Regulates: regulates plasma membrane organization
Child terms with annotated genes: regulation of membrane tubulation (5); regulation of plasma membrane raft polarization (1); regulation of plasma membrane repair (6); regulation of phosphatidylserine exposure on apoptotic cell surface (2)
Aspect: biological process
Evidence codes: IEA electronic annotation

Genes annotated directly (1):
- ATP8B1 (ATPase phospholipid transporting 8B1): involved in, IEA

Further genes annotated to more specific terms (14):
XRCC4, RAB3A, ASAP1, FASLG, MYH9, GSN, ATP10A, S100A10, ANXA2, AHNAK, DNM2, SH3GLB1, WASL, SYTL4
